GO term: glucosinolate catabolic process
Species: Arabidopsis thaliana
Database: Gene Ontology annotations
Description: The chemical reactions and pathways resulting in the breakdown of glucosinolates, substituted thioglucosides found in rapeseed products and related cruciferae.
Identifier: GO:0019762
Synonyms: glucosinolate breakdown; glucosinolate catabolism; glucosinolate degradation
Parent terms: is a S-glycoside catabolic process; is a glucosinolate metabolic process
Child terms with annotated genes: indole glucosinolate catabolic process (5)
Aspect: biological process
Evidence codes: IBA biological aspect of ancestor; IDA direct assay; IEA electronic annotation; IMP mutant phenotype; NAS non-traceable author statement; TAS traceable author statement

Genes annotated directly (13):
- NSP2 (nitrile specifier protein 2): acts upstream of or within, IDA PMID:18987211; IMP (happens during seed germination; happens during seed dormancy process) PMID:31850033 | involved in, IEA
- NIT3 (nitrilase 3): acts upstream of or within, TAS PMID:11525507
- NSP3 (nitrile specifier protein 3): acts upstream of or within, IDA PMID:18987211 | involved in, IEA
- ESM1 (GDSL-like lipase/acylhydrolase superfamily protein): acts upstream of or within, IDA PMID:16679459; IMP PMID:16679459
- TGG1 (thioglucoside glucohydrolase 1): acts upstream of or within, IMP PMID:16640593; NAS PMID:7766881 | involved in, IBA
- PYK10 (Glycosyl hydrolase superfamily protein): acts upstream of or within, IDA PMID:27612205 | involved in, IBA
- TGG2 (glucoside glucohydrolase 2): acts upstream of or within, IMP PMID:16640593; NAS PMID:7766881 | involved in, IBA
- HOL1 (HARMLESS TO OZONE LAYER 1): involved in, IDA PMID:19419967
- NSP4 (nitrile specifier protein 4): acts upstream of or within, IDA PMID:18987211 | involved in, IEA
- NSP1 (nitrile specifier protein 1): acts upstream of or within, IDA PMID:18987211; IMP (happens during seed germination; happens during seed dormancy process) PMID:31850033 | involved in, IEA
- ESP: acts upstream of or within, IDA PMID:11752388 | involved in, IMP PMID:23999604; IEA
- AT3G07720 (Galactose oxidase/kelch repeat superfamily protein): involved in, IEA
- NSP5 (nitrile specifier protein 5): acts upstream of or within, IDA PMID:18987211 | involved in, IEA

Genes annotated directly: involved in, IBA (15):
ATA27 BGLU18 BGLU19 BGLU21 BGLU22 BGLU24 BGLU25 BGLU27 BGLU28 BGLU29 BGLU31 BGLU32 BGLU33 DIN2 PEN2

Further genes annotated to more specific terms (3):
CAD1, GSTU13, PEN3
